Disease: NEURODEVELOPMENTAL DISORDER WITH HYPOTONIA AND AUTISTIC FEATURES WITH OR WITHOUT HYPERKINETIC MOVEMENTS
Species: Rattus norvegicus
Database: Rat Genome Database disease ontology annotations
Description: A disease that is characterized by axial hypotonia apparent from birth, global developmental delay with impaired intellectual development and poor or absent language acquisition, and behavioral abnormalities, including autistic features, poor social interaction, and hang-wringing. Most patients have childhood-onset seizures that are usually responsive to medication.
Identifier: DOID:9005460
Synonyms: NEDHAHM; VAMP2-RELATED CONDITION
Parent terms: is a autistic disorder; is a Neurodevelopmental Disorders; is a Muscle Hypotonia
Evidence codes: ISO sequence orthology

Genes annotated directly (1):
- Vamp2 (vesicle-associated membrane protein 2): ISO from OMIM; ISO from ClinVar PMID:11691998
